GO term: deoxyinosine catabolic process
Species: Canis lupus familiaris
Database: Gene Ontology annotations
Description: The chemical reactions and pathways resulting in the breakdown of deoxyinosine, hypoxanthine deoxyriboside.
Identifier: GO:0006149
Synonyms: deoxyinosine breakdown; deoxyinosine catabolism; deoxyinosine degradation
Parent terms: is a deoxyinosine metabolic process; is a 2'-deoxyribonucleoside catabolic process; is a purine deoxyribonucleoside catabolic process
Aspect: biological process
Evidence codes: IBA biological aspect of ancestor; IEA electronic annotation

Genes annotated directly (3):
- PNP (purine nucleoside phosphorylase): involved in, IBA; IEA
- XDH (xanthine dehydrogenase): involved in, IEA
- URAD (ureidoimidazoline (2-oxo-4-hydroxy-4-carboxy-5-) decarboxylase): involved in, IEA
